# GO0008320 protein transmembrane transporter activity

Organism: Homo sapiens
Source: miEAA, miRWalk GO mature

microRNAs (11):
- hsa-miR-128-3p
- hsa-miR-148b-3p
- hsa-miR-24-3p
- hsa-miR-296-3p
- hsa-miR-324-3p
- hsa-miR-335-5p
- hsa-miR-342-3p
- hsa-miR-34a-5p
- hsa-miR-484
- hsa-miR-615-3p
- hsa-miR-99a-5p
